Transcription factor: CDK7 (cyclin dependent kinase 7)
Species: Homo sapiens
Database: TransmiR v3, ChIP-seq

Level 1: binding at a predicted promoter (69):
hsa-mir-10392, hsa-mir-10393, hsa-mir-10394, hsa-mir-10396a, hsa-mir-10397, hsa-mir-10399, hsa-mir-103a-1, hsa-mir-1183, hsa-mir-12119, hsa-mir-12130, hsa-mir-12136, hsa-mir-1227, hsa-mir-1234, hsa-mir-1271, hsa-mir-1302-10, hsa-mir-1302-3, hsa-mir-146b, hsa-mir-1538, hsa-mir-197, hsa-mir-29b-2, hsa-mir-29c, hsa-mir-30b, hsa-mir-30d, hsa-mir-3143, hsa-mir-3155a,
hsa-mir-3180-3, hsa-mir-3184, hsa-mir-3188, hsa-mir-3198-2, hsa-mir-3648-2, hsa-mir-378e, hsa-mir-3913-1, hsa-mir-3913-2, hsa-mir-3928, hsa-mir-4482, hsa-mir-4496, hsa-mir-4508, hsa-mir-4522, hsa-mir-4674, hsa-mir-4688, hsa-mir-4710, hsa-mir-4741, hsa-mir-4746, hsa-mir-4754, hsa-mir-4757, hsa-mir-4779, hsa-mir-5087, hsa-mir-5089, hsa-mir-548aw, hsa-mir-548f-3,
hsa-mir-548o, hsa-mir-5584, hsa-mir-564, hsa-mir-5692c-2, hsa-mir-5693, hsa-mir-6073, hsa-mir-632, hsa-mir-639, hsa-mir-6505, hsa-mir-6516, hsa-mir-658, hsa-mir-6770-3, hsa-mir-6789, hsa-mir-6831, hsa-mir-6859-2, hsa-mir-6889, hsa-mir-7-3, hsa-mir-7848, hsa-mir-942

Level 2: binding at a promoter supported by high-throughput data (137):
hsa-mir-4422, hsa-mir-586, hsa-mir-6850, hsa-mir-612, hsa-mir-4517, hsa-mir-4685, hsa-mir-5009, hsa-mir-4646, hsa-mir-4485, hsa-mir-4751, hsa-mir-761, hsa-mir-6732, hsa-mir-943, hsa-mir-7111, hsa-mir-1914, hsa-mir-877, hsa-mir-5187, hsa-mir-5585, hsa-mir-6802, hsa-mir-3160-1, hsa-mir-499a, hsa-mir-4727, hsa-mir-6848, hsa-mir-4738, hsa-mir-320a,
hsa-mir-5094, hsa-mir-6812, hsa-mir-1289-1, hsa-mir-6877, hsa-mir-5047, hsa-mir-1825, hsa-mir-6514, hsa-mir-4515, hsa-mir-3614, hsa-mir-140, hsa-mir-4676, hsa-mir-1287, hsa-mir-4745, hsa-mir-3607, hsa-mir-589, hsa-mir-3165, hsa-mir-6859-3, hsa-mir-4706, hsa-mir-636, hsa-mir-4457, hsa-mir-3115, hsa-mir-6785, hsa-mir-3611, hsa-mir-6878, hsa-mir-6890,
hsa-mir-4663, hsa-mir-1244-1, hsa-mir-1248, hsa-mir-148b, hsa-mir-6803, hsa-mir-4723, hsa-mir-6776, hsa-mir-4461, hsa-mir-4666a, hsa-mir-659, hsa-mir-4804, hsa-mir-4449, hsa-mir-181a-1, hsa-mir-6781, hsa-mir-5581, hsa-mir-5091, hsa-mir-1293, hsa-mir-581, hsa-mir-3917, hsa-mir-186, hsa-mir-4258, hsa-mir-7161, hsa-mir-2277, hsa-mir-4782, hsa-mir-6798,
hsa-mir-4673, hsa-mir-30e, hsa-mir-7-1, hsa-mir-643, hsa-mir-6804, hsa-mir-3130-2, hsa-mir-30c-1, hsa-mir-544b, hsa-mir-6807, hsa-mir-3912, hsa-mir-762, hsa-mir-423, hsa-mir-181b-1, hsa-mir-6783, hsa-mir-3146, hsa-mir-554, hsa-mir-5697, hsa-mir-548l, hsa-mir-1291, hsa-mir-5006, hsa-mir-142, hsa-mir-4459, hsa-mir-6868, hsa-mir-6079, hsa-mir-3153,
hsa-mir-4308, hsa-mir-7851, hsa-mir-548d-1, hsa-mir-4657, hsa-mir-7106, hsa-mir-3064, hsa-mir-4771-2, hsa-mir-3121, hsa-mir-647, hsa-mir-4761, hsa-mir-6805, hsa-mir-1226, hsa-mir-6747, hsa-mir-562, hsa-mir-4306, hsa-mir-4444-1, hsa-mir-425, hsa-mir-7705, hsa-mir-1304, hsa-mir-6739, hsa-mir-6755, hsa-mir-939, hsa-mir-6849, hsa-mir-6786, hsa-mir-4786,
hsa-mir-548u, hsa-mir-4434, hsa-mir-3122, hsa-mir-4523, hsa-mir-5001, hsa-mir-3138, hsa-mir-191, hsa-mir-3942, hsa-mir-4707, hsa-mir-92b, hsa-mir-1273c, hsa-mir-6070
